# PMC3091648-1471-2164-11-451-S5.DOC-0-Top 100 CEBP Candidate Targets CEBPA

Organism: Homo sapiens
Source: Enrichr library Rummagene transcription factors
Set type: gene sets mined from supplementary tables of open-access papers
Resource: https://rummagene.com/

Genes (94):
- FABP5P3 (fatty acid binding protein 5 pseudogene 3)
- SFTPA2 (surfactant protein A2)
- CEBPA (CCAAT enhancer binding protein alpha)
- SCIN (scinderin)
- MYB (MYB proto-oncogene, transcription factor)
- TACSTD2 (tumor associated calcium signal transducer 2)
- SFTPC (surfactant protein C)
- MAPK14 (mitogen-activated protein kinase 14)
- QKI (QKI, KH domain containing RNA binding)
- VSNL1 (visinin like 1)
- VEGFA (vascular endothelial growth factor A)
- SPP1 (secreted phosphoprotein 1)
- WWTR1 (WW domain containing transcription regulator 1)
- SCGB1A1 (secretoglobin family 1A member 1)
- RUNX1T1 (RUNX1 partner transcriptional co-repressor 1)
- EBF1 (EBF transcription factor 1)
- CES3 (carboxylesterase 3)
- B3GNT2 (UDP-GlcNAc:betaGal beta-1,3-N-acetylglucosaminyltransferase 2)
- LRP2 (LDL receptor related protein 2)
- ACOXL (acyl-CoA oxidase like)
- CFTR (CF transmembrane conductance regulator)
- CYP2E1 (cytochrome P450 family 2 subfamily E member 1)
- SREBF1 (sterol regulatory element binding transcription factor 1)
- HMGCS1 (3-hydroxy-3-methylglutaryl-CoA synthase 1)
- MSN (moesin)
- SOX2 (SRY-box transcription factor 2)
- JUN (Jun proto-oncogene, AP-1 transcription factor subunit)
- FASN (fatty acid synthase)
- ETS1 (ETS proto-oncogene 1, transcription factor)
- CBFA2T3 (CBFA2/RUNX1 partner transcriptional co-repressor 3)
- FOXA1 (forkhead box A1)
- RCAN1 (regulator of calcineurin 1)
- VLDLR (very low density lipoprotein receptor)
- KLF7 (KLF transcription factor 7)
- S100G (S100 calcium binding protein G)
- STAT3 (signal transducer and activator of transcription 3)
- PRDX6 (peroxiredoxin 6)
- FOXO3 (forkhead box O3)
- FGFR2 (fibroblast growth factor receptor 2)
- FAH (fumarylacetoacetate hydrolase)
- TMOD3 (tropomodulin 3)
- MMD (monocyte to macrophage differentiation associated)
- FABP5 (fatty acid binding protein 5)
- FOXA2 (forkhead box A2)
- GADD45G (growth arrest and DNA damage inducible gamma)
- ME1 (malic enzyme 1)
- MEF2C (myocyte enhancer factor 2C)
- EXOSC7 (exosome component 7)
- FOS (Fos proto-oncogene, AP-1 transcription factor subunit)
- KLF9 (KLF transcription factor 9)
- IER3 (immediate early response 3)
- PRDM1 (PR/SET domain 1)
- SMAD5 (SMAD family member 5)
- SFTPA1 (surfactant protein A1)
- TIMP3 (TIMP metallopeptidase inhibitor 3)
- CDKN2A (cyclin dependent kinase inhibitor 2A)
- BDNF (brain derived neurotrophic factor)
- RTN1 (reticulon 1)
- ELF5 (E74 like ETS transcription factor 5)
- ETV5 (ETS variant transcription factor 5)
- KIT (KIT proto-oncogene, receptor tyrosine kinase)
- ITM2A (integral membrane protein 2A)
- LPCAT1 (lysophosphatidylcholine acyltransferase 1)
- GNA14 (G protein subunit alpha 14)
- SCD (stearoyl-CoA desaturase)
- SERPINB9 (serpin family B member 9)
- C6 (complement C6)
- BEX1 (brain expressed X-linked 1)
- AHR (aryl hydrocarbon receptor)
- MBP (myelin basic protein)
- ID2 (inhibitor of DNA binding 2)
- HCK (HCK proto-oncogene, Src family tyrosine kinase)
- CD36 (CD36 molecule (CD36 blood group))
- ABCC3 (ATP binding cassette subfamily C member 3)
- LIPA (lipase A, lysosomal acid type)
- ZNRF2 (zinc and ring finger 2)
- ANKIB1 (ankyrin repeat and IBR domain containing 1)
- LCN2 (lipocalin 2)
- SFTPB (surfactant protein B)
- ACTB (actin beta)
- RAB2A (RAB2A, member RAS oncogene family)
- BEX2 (brain expressed X-linked 2)
- ELOVL1 (ELOVL fatty acid elongase 1)
- RAMP2 (receptor activity modifying protein 2)
- SIVA1 (SIVA1 apoptosis inducing factor)
- YWHAB (tyrosine 3-monooxygenase/tryptophan 5-monooxygenase activation protein beta)
- FLI1 (Fli-1 proto-oncogene, ETS transcription factor)
- DLK1 (delta like non-canonical Notch ligand 1)
- NECTIN3 (nectin cell adhesion molecule 3)
- SUPT16H (SPT16 homolog, facilitates chromatin remodeling subunit)
- SERPINF1 (serpin family F member 1)
- CST8 (cystatin 8)
- CDKN2B (cyclin dependent kinase inhibitor 2B)
- SLC34A2 (solute carrier family 34 member 2)

Study: PMC3091648
